congenital diaphragmatic hernia
Homo sapiens, Harmonizome dataset HPO Gene-Disease Associations

A diaphragm disease characterized by the lack of development of all or part of the diaphragm, which results in an abnormal opening that allows the stomach and intestines to move into the chest cavity and crowd the heart and lungs. (Human Disease Ontology, DOID_3827)

Link: http://compbio.charite.de/hpoweb/showterm?id=HP:0000776
Set type: phenotype
Association: gene-phenotype associations by mapping disease genes to disease phenotypes
Measurement: association by data aggregation

Genes (55):
- ARID1A (AT-rich interaction domain 1A)
- ARID1B (AT-rich interaction domain 1B)
- B3GAT3 (beta-1,3-glucuronyltransferase 3)
- CD96 (CD96 molecule)
- CHRNA1 (cholinergic receptor nicotinic alpha 1 subunit)
- CHRND (cholinergic receptor nicotinic delta subunit)
- CHRNG (cholinergic receptor nicotinic gamma subunit)
- COL1A1 (collagen type I alpha 1 chain)
- COL5A1 (collagen type V alpha 1 chain)
- COL5A2 (collagen type V alpha 2 chain)
- COX7B (cytochrome c oxidase subunit 7B)
- DACT1 (dishevelled binding antagonist of beta catenin 1)
- DHCR7 (7-dehydrocholesterol reductase)
- DIS3L2 (DIS3 like 3'-5' exoribonuclease 2)
- DLL3 (delta like canonical Notch ligand 3)
- EFEMP2 (EGF-like fibulin extracellular matrix protein 2)
- EFNB1 (ephrin B1)
- FBLN5 (fibulin 5)
- GATA4 (GATA binding protein 4)
- GATA6 (GATA binding protein 6)
- GLI3 (GLI family zinc finger 3)
- GPC3 (glypican 3)
- GPC4 (glypican 4)
- HCCS (holocytochrome c synthase)
- HDAC4 (histone deacetylase 4)
- HDAC8 (histone deacetylase 8)
- HES7 (hes family bHLH transcription factor 7)
- HOXD13 (homeobox D13)
- KCNA1 (potassium voltage-gated channel subfamily A member 1)
- KDM6A (lysine demethylase 6A)
- KIF7 (kinesin family member 7)
- KMT2D (lysine methyltransferase 2D)
- LETM1 (leucine zipper and EF-hand containing transmembrane protein 1)
- LFNG (LFNG O-fucosylpeptide 3-beta-N-acetylglucosaminyltransferase)
- LRP2 (LDL receptor related protein 2)
- MESP2 (mesoderm posterior bHLH transcription factor 2)
- NELFA (negative elongation factor complex member A)
- NIPBL (NIPBL cohesin loading factor)
- NSD2 (nuclear receptor binding SET domain protein 2)
- PORCN (porcupine O-acyltransferase)
- RAD21 (RAD21 cohesin complex component)
- RAPSN (receptor associated protein of the synapse)
- RARB (retinoic acid receptor beta)
- SH2B1 (SH2B adaptor protein 1)
- SLC2A10 (solute carrier family 2 member 10)
- SMARCA4 (SWI/SNF related BAF chromatin remodeling complex subunit ATPase 4)
- SMARCB1 (SWI/SNF related BAF chromatin remodeling complex subunit B1)
- SMARCE1 (SWI/SNF related BAF chromatin remodeling complex subunit E1)
- SMC1A (structural maintenance of chromosomes 1A)
- SMC3 (structural maintenance of chromosomes 3)
- SOX11 (SRY-box transcription factor 11)
- STRA6 (signaling receptor and transporter of retinol STRA6)
- TPI1 (triosephosphate isomerase 1)
- WT1 (WT1 transcription factor)
- ZFPM2 (zinc finger protein, FOG family member 2)
